GO term: corticotropin-releasing hormone receptor activity
Species: Xenopus tropicalis
Database: Gene Ontology annotations
Description: Combining with corticotropin-releasing hormone and transmitting the signal to initiate a change in cell activity.
Identifier: GO:0043404
Synonyms: adrenocorticotropin-releasing hormone receptor activity; corticotropin-releasing factor receptor activity; CRF receptor activity; CRH receptor activity
Parent terms: is a signaling receptor activity
Aspect: molecular function
Evidence codes: IBA biological aspect of ancestor

Genes annotated directly (1):
- crhr1.2 (corticotropin releasing hormone receptor 1, gene 2): enables, IBA
